GO term: 5'-3' DNA helicase activity
Species: Candida tropicalis MYA-3404
Database: Gene Ontology annotations
Description: Unwinding a DNA helix in the 5' to 3' direction, driven by ATP hydrolysis.
Identifier: GO:0043139
Synonyms: 5' to 3' DNA helicase activity; ATP-dependent 5' to 3' DNA helicase activity; ATP-dependent 5'-3' DNA helicase activity
Parent terms: is a DNA helicase activity
Aspect: molecular function
Evidence codes: IEA electronic annotation

Genes annotated directly (1):
- PIF1 (DNA helicase): enables, IEA
